# LINC00412

Organism: Homo sapiens
Source: Enrichr library lncHUB lncRNA Co-Expression
Set type: genes whose expression correlates most with the named gene across public RNA-seq samples
Resource: https://amp.pharm.mssm.edu/lnchub/

Genes (100):
ANKRD10, TAS2R19, RBM39, UPF3A, SUGT1, TIA1, ZNF763, TRMT10B, MSH5, PDE6C, SPDYE8, ZNF891, NUDT13, WDR27, RBM5, ZBTB48, PNISR, ADAT2, NPIPB7, C5orf63, NPIPB6, ARL17B, DYNLT2, NPIPB5, CCDC57,
DUSP28, NEIL1, CCDC14, RPL14, ZNF717, ING5, HEMK1, DMTF1, SFI1, NPIPB8, ZNF789, CATSPER2, ZNF782, ZNF546, LUC7L3, ZNF514, TAS2R13, CARF, ZRANB2, TSEN2, N4BP2L2, ZNF182, PAN3, GCNT7, ZMYM2,
RBM26, CENATAC, RPL21, CLHC1, CFAP70, NPIPB4, NPIPB9, ZNF493, TTLL3, LUC7L, DALRD3, ORMDL1, ANKAR, CCDC122, AGAP6, PAXBP1, POU5F2, TAS2R4, ZNF26, HEXD, NKTR, NPIPB3, GLIPR1L1, OGT, C6orf163,
NPIPB2, RNPC3, ANKRD36, ANKRD61, SPDYE1, EXOSC8, ERMARD, ANKRD36B, ZNF141, ZNF506, SMIM8, QTGAL, SPDYE9, CCDC66, MSH5-SAPCD1, TRIM13, SAPCD1, ZNF518A, C3orf62, RSRP1, C2orf92, TSGA10, FRA10AC1, POLG2, TRMT13
